Transcription factor: ZBTB3 (zinc finger and BTB domain containing 3)
Species: Homo sapiens
Database: ChEA3 tissue library, skin
Content: genes co-expressed with the factor in samples of this tissue

Co-expressed genes (300):
FAM124A, CATSPERG, ZBTB8B, BCL2L14, CRX, CABP4, HCAR1, MAST1, C5AR2, CTD-2521M24.4, LAT2, RP11-307A17.2, TRMT10B, RP1L1, ZNF90, SAG, CFAP107, SYT17, ATP1A4, ZFR2, RP11-382D8.5, CD33, MRPS17P1, DRAXIN, LRRD1,
KCP, IL12RB1, ANKLE1, ZNF766, STRC, ZNF157, USHBP1, FER1L5, RP11-515E23.1, MAS1, ZNF19, CFAP97D1, MEFV, GABRG3, RP4-701O16.5, TMEM236, NANOG, GFI1B, OR7E94P, CEACAM8, SMIM31, ZNF620, TCF23, ATCAY, SGSM1,
ZSCAN5A, ZNF713, SLC13A5, SLC28A2, RHBG, ACSL6, PDZD7, ADAM29, ZNF556, TMEM213, SPIB, OLA1P2, DHODH, CHRNB4, SLC26A8, PNLIPRP1, GRM7, RP11-231P20.2, MRPL57P6, NCMAP, RP11-570L14.1, TRIM73, HINFP, RPL18AP17, CTD-2526L21.2,
KCTD19, SLC27A5, PTGES3L, TMEM266, PRR19, RIMKLA, CD22, TMEM130, RP5-961K14.2, MRO, CDC20B, HAMP, KCNA7, AL354828.2, TMEM105, NR5A2, PDE4C, ZNF101, SLC14A2, CFAP92, CHRNA7, AARD, SPMIP8, PSPN, CHST6,
SCIMP, FABP2, IL40, ST8SIA5, KCNG4, RP13-198D9.4, ZNF554, NLRP12, SWSAP1, FLJ42102, OLA1P3, FRRS1L, CTB-134H23.3, USP9YP27, MOBP, KRT42P, ZNF8, MYT1L, MORN3, AC105339.1, DACT3, IGHVII-60-1, GP2, NIM1K, MTND4LP19,
MYH7B, OR8I4P, MAP3K15, CTRC, ANKRD62, MDS2, SV2C, SYT5, GEMIN6, RP5-831C21.1, IGHV3-57, RP1-139G21.4, ZNF724, GPM6BP3, RBFOX3, TLCD3B, REXO1L4P, AC016582.2, XXBAC-BPG299F13.15, ZNF850, KCNN1, E2F3P2, STMND1, CTC-281F24.3, MLXIPL,
C2orf81, IZUMO2, PLEKHD1, LDHBP1, CTCFL, DRC12, AP006285.1, AP006285.2, RP11-89M20.1, FBXL18, CTD-3051L14.14, RP11-321E2.12, ERN2, AC016712.1, AP4S1, LL22NC03-30E12.11, INGX, SULT2A1, PABIR3, ZNF396, USP9YP8, CH507-154B10.3, CEACAM22P, CA5A, TMEM116,
CPAMD8, NIBAN3, LRRC74B, ACBD7, RP13-177J6.4, ABHD17AP7, ABHD1, A1BG, ZSCAN2, USP17L5, PTCHD1, NMNAT1, PRSS40A, SLC36A2, OPRD1, KIF6, PCYT1B, AC110926.4, IZUMO1, ZNF383, ZNF665, KIR3DX1, IFNA16, IGLC4, RP1-300I2.3,
ACOXL, NPFFR1, FCAR, FN3K, FAM227A, RBM22P2, RP1-253B10.2, KLB, RPH3A, OR7E97P, ZNF835, INPP5B, COX6B2, AP3B2, NLRP11, ZNF774, C5AR1, VSIG1, ZNF793, RP4-666O22.3, SSTR2, RP11-552J9.13, LRRC2, GRAMD4P6, ADGRD2,
BECN1P2, BCAS4, SLC19A3, ZNF785, F2RL3, RP11-12A20.7, METTL2B, CLNK, USP9YP19, RSPH10B2, CHRM5, ZNF382, GDPD1, TMEM120B, PDCD6IPP2, SLC12A3, MYCBPAP, RP11-73B2.3, TSLIG3C, OR10G6, RP3-495O10.1, CCDC198, AC018880.1, STKLD1, RPLP0P2,
RP5-1125M8.3, DDX25, RP11-229P13.2, AC006133.3, PRAMEF35P, CDH17, CMB9-22P13.1, OR51E2, ZNF329, HRG, DNAJC5B, SIGLEC10, SEC14L5, PCDH11X, ZNF169, SLC52A1, SPIRE2, HSPE1P10, RP11-425D10.1, RP11-286N22.8, SRARP, RP11-617J18.1, AC008746.9, CFTRP2, BTNL9,
LRMDA, CYP3A43, TERB1, MEIOC, DGKB, ANKS3, PCCA, RP11-441G8.1, AKR1D1, IYD, IGHV3OR16-7, TMEM145, RASGRP3, OR13I1P, PRORY, SLC24A4, FUT1, PPP5D1P, PRAM1, RNFT2, RP11-499P1.1, CCDC159, AC009967.3, NOX5, OR4C49P
